transcription elongation-coupled chromatin remodeling
Rattus norvegicus, Gene Ontology annotations

A chromatin remodeling process that reestablishes the chromatin structure following the passage of RNA polymerase II during transcription elongation, thus preventing cryptic transcription initiation.

Identifier: GO:0140673
Synonyms: co-transcriptional chromatin reassembly; euchromatin maintenance during transcription elongation; maintenance of chromatin integrity during transcription elongation by RNAPII; maintenance of transcriptionally active chromatin during transcription elongation; transcription elongation coupled chromatin remodeling; transcriptional elongation-coupled chromatin remodeling
Parent terms: is a chromatin remodeling; part of transcription elongation by RNA polymerase II
Aspect: biological process
Evidence codes: IBA biological aspect of ancestor; IEA electronic annotation; ISO sequence orthology; ISS sequence or structural similarity

Genes annotated directly (5):
- ENSRNOG00000068353: involved in, IEA
- Usp15 (ubiquitin specific peptidase 15): involved in, ISS; IBA; ISO
- Brd2 (bromodomain containing 2): involved in, ISS; IEA; ISO
- Supt4h1 (SPT4 homolog, DSIF elongation factor subunit): involved in, IEA
- Glyr1 (glyoxylate reductase 1 homolog): involved in, IBA; ISO

Genes annotated directly: involved in, ISO (9):
- Asf1a (anti-silencing function 1A histone chaperone)
- Asf1b (anti-silencing function 1B histone chaperone)
- Brd3 (bromodomain containing 3)
- Cdk9 (cyclin-dependent kinase 9)
- Hira (histone cell cycle regulator)
- Iws1 (interacts with SUPT6H, CTD assembly factor 1)
- Ssrp1 (structure specific recognition protein 1)
- Usp7 (ubiquitin specific peptidase 7)
- Zmynd11 (zinc finger, MYND-type containing 11)

Genes annotated directly: involved in, IEA; ISO (4):
- Sart3 (spliceosome associated factor 3, U4/U6 recycling protein)
- Epop (elongin BC and polycomb repressive complex 2 associated protein)
- Supt6h (SPT6 homolog, histone chaperone and transcription elongation factor)
- Supt16h (SPT16 homolog, facilitates chromatin remodeling subunit)
